Organism: Homo sapiens
Source: Enrichr library Jensen COMPARTMENTS
Set type: proteins located in a subcellular compartment
Resource: http://compartments.jensenlab.org/

Genes (129):
BORA, CD93, SELL, LYVE1, MME, TLR9, AICDA, CD19, HCLS1, LCK, FCGR2B, GLYR1, NBPF10, FCGR2A, ZFP36L1, PLCG2, PAX5, JCHAIN, PTPRC, STAP2, CD5, ITGAL, IRF4, NFKBID, SPPL2A,
REL, AP4M1, CD2, NR4A1, SERPINA3, SPN, CD27, IL7, CD69, MS4A1, CD4, CD70, H2AC12, PREB, FCER2, TNFRSF13C, NPB, CXCL9, DUSP5, CDR1, TNP1, PHAX, CD55, CR2, CD58,
B2M, ADAMDEC1, CD37, AFDN, IL2, FCRLA, NELFCD, RPL10A, ITGAM, CCND2, CSF2, PGM3, SYK, IL3, C3, TFRC, CR1, MYC, CD79A, RAG1, CD72, BCL2L1, C8G, TREML1, EGR1,
CCDC112, ZAP70, OAT, CD79B, PRDM1, PPARGC1B, DNTT, CD6, RAG2, CD81, PER1, TMPO, IL10, CCND1, SNX18, RBM45, TNFSF13B, TGFB1, GPSM3, KLHL27, CD38, IL4, FCRL5, FGR, BLK,
IL6, SERPINA1, CMTM7, SDC1, TAF10, ITGAX, SLC22A16, CD74, CD40LG, IL5RA, IL1A, IL5, PDE9A, FAM120B, DDX41, CD8A, VPREB1, THY1, LYN, FYN, TAX1BP1, KITLG, C3W5P5, CD22, CD34,
ALB, DERL2, SND1-IT1, CD3G

Set: IgM immunoglobulin complex
